# PMC2711087-1471-213X-9-36-S4.xls-C-Additional File 4C Genes That Go Down In All Fetal And Newborn Ovaries That Lack Foxl2

Organism: Homo sapiens
Source: Enrichr library Rummagene signatures
Set type: gene sets mined from supplementary tables of open-access papers
Resource: https://rummagene.com/

Labelled down (121):
SLC12A6, SOAT1, ZSWIM5, CLSTN2, CDC42EP5, RGS2, YBX2, ADGRA3, TDRD5, COBL, RAMP1, EIF4E, LAYN, MTMR9, METRNL, PHF14, ANP32CP, LRRC4, NF1, CFH, GMCL1, CPEB1, LAMA1, PCP4L1, FUT8,
AMPH, SLCO3A1, TNFRSF19, SLC5A2, SYCE1, TSC22D1, UBE2H, HSPA4, ITPR2, EHD3, FOXL2, SLC18A2, CHST9, GBF1, BECN1, BCAT1, ZC3H11B, SKAP2, PLA2G4C, HSP90AA1, SULF2, EDARADD, ARAP2, MDC1, SLC23A2,
SMAD3, MMP16, CPA2, PIK3R3, TGFB1I1, CDK6, KCND2, UBE2A, CLDND1, LRRN1, NR5A2, ITGA6, CD44, SGMS2, SUOX, ARMCX3, R3HDM1, ZC3H11A, RAB6C, PRMT2, BICD1, AUTS2, ADCY6, ETNK1, MYO5B,
CACHD1, PDZD8, BCR, ADAMTS16, TIAL1, NEK1, TRAPPC4, NTN4, TM9SF2, THBS1, CALM1, ARL8A, MEF2A, TENM4, NPEPPS, CREG1, ANP32A, RAB6D, HSP90AA4P, SLC26A7, KCNJ3, CHN2, DPPA3, CROT, SDCCAG8,
APOA1, TTC12, GMCL2, ABLIM1, SCRT1, KCTD3, CNTN4, EPHX2, MACO1, DNMT3A, ERLIN1, COL8A1, MYO1B, ANGPTL6, PCSK6, RAB6A, NUPR1, IL13RA2, ST3GAL6, GAS6, PLXNC1

Study: PMC2711087
